Disease: microcephaly with or without chorioretinopathy, lymphedema, or mental retardation
Species: Xenopus tropicalis
Database: Alliance of Genome Resources disease annotations
Description: A syndrome characterized by variable expression of microcephaly, ocular disorders including chorioretinopathy, congenital lymphedema of the lower limbs, and mild to moderate intellectual disability.
Identifier: DOID:0060349
Synonyms: CDMMR syndrome; chorioretinal dysplasia-microcephaly-mental retardation syndrome; KIF11-RELATED CONDITION; KIF11-RELATED DISORDERS; lymphedema and retinal folds with ficrocephaly and microphthalmos; lymphedema and retinal folds with microcephaly and microphthalmos
Parent terms: is a autosomal dominant disease; is a intellectual disability; is a microcephaly; is a syndrome; is a lymphedema; is a Facies; is a Retinal Dysplasia
Evidence codes: IEA electronic annotation

Associated genes (1):
- kif11 (kinesin family member 11): implicated via orthology, IEA based on KIF11 (Hsa), Klp61F (Dme)
